# GOBP_GOLGI_TO_ENDOSOME_TRANSPORT

Organism: Homo sapiens
Source: MSigDB 2026.2.Hs, GO biological process

Golgi to endosome transport

Members (18):
- AP1AR (adaptor related protein complex 1 associated regulatory protein)
- AP4M1 (adaptor related protein complex 4 subunit mu 1)
- DOP1A (DOP1 leucine zipper like protein A)
- VPS13A (vacuolar protein sorting 13 homolog A)
- GBF1 (golgi brefeldin A resistant guanine nucleotide exchange factor 1)
- KLHL20 (kelch like family member 20)
- VPS13C (vacuolar protein sorting 13 homolog C)
- SYS1 (SYS1 golgi trafficking protein)
- ATP9A (ATPase phospholipid transporting 9A)
- EPS15 (epidermal growth factor receptor pathway substrate 15)
- KIF16B (kinesin family member 16B)
- MON2 (MON2 regulator of endosome-to-Golgi trafficking)
- CORO7 (coronin 7)
- RAB14 (RAB14, member RAS oncogene family)
- DOP1B (DOP1 leucine zipper like protein B)
- AP2A1 (adaptor related protein complex 2 subunit alpha 1)
- SORT1 (sortilin 1)
- ALDH7A1 (aldehyde dehydrogenase 7 family member A1)

Exact source: GO:0006895
